Compounds and their targets, DrugCentral
Organism: Hepatitis C virus

asunaprevir: NS3 (NS3; pEC50 8.92; enzyme)
betacarotene: Core protein (Q2Q167; pIC50 4.53; unclassified)
boceprevir: Hepatitis C virus serine protease, NS3/NS4A (NS3|NS4A; inhibitor; mechanism of action; pKi 8.959; enzyme)
boceprevir: Nonstructural protein NS3-4A (A0A0K1CY61; pKi 7.85; unclassified)
daclatasvir: Nonstructural protein 5A (NS5A; pIC50 10.64; unclassified)
daclatasvir: Nonstructural protein 5A (NS5A; pIC50 10.64; unclassified)
dasabuvir: NS5B protein (NS5B; pEC50 8.74; enzyme)
dasabuvir: NS5B protein (NS5B; pEC50 8.74; unclassified)
elbasvir: Nonstructural protein 5A (NS5A; pEC50 10.7; unclassified)
elbasvir: Nonstructural protein 5A (NS5A; pEC50 10.7; unclassified)
epirubicin: NS3 (NS3; pIC50 6.12; enzyme)
grazoprevir: NS3 (NS3; pKi 10.4; enzyme)
ledipasvir: Nonstructural protein 5A (NS5A; pEC50 10.51; unclassified)
ledipasvir: Nonstructural protein 5A (NS5A; pEC50 10.51; unclassified)
ombitasvir: Nonstructural protein 5A (NS5A; pEC50 10.85; unclassified)
pibrentasvir: Nonstructural protein 5A (NS5A; pEC50 10.19; unclassified)
ribavirin: NS5B protein (NS5B; inhibitor; mechanism of action; enzyme)
simeprevir: Hepatitis C virus serine protease, NS3/NS4A (NS3|NS4A; inhibitor; mechanism of action; pKi 9.3; enzyme)
simeprevir: Nonstructural protein NS3-4A (A0A0K1CY61; pKi 9.44; unclassified)
sofosbuvir: NS5B protein (NS5B; inhibitor; mechanism of action; pEC50 7.19; enzyme)
telaprevir: Hepatitis C virus serine protease, NS3/NS4A (NS3|NS4A; inhibitor; mechanism of action; enzyme)
trifluoperazine: NS3 (NS3; pIC50 6.15; enzyme)
vaniprevir: Nonstructural protein NS3-4A (A0A0K1CY61; pKi 10.3; unclassified)
velpatasvir: Nonstructural protein 5A (NS5A; pEC50 11; unclassified)
velpatasvir: Nonstructural protein 5A (NS5A; pEC50 11; unclassified)
